Organism: Canis lupus familiaris
Source: Gene Ontology annotations
Aspect: molecular function
Evidence codes: IBA biological aspect of ancestor; IEA electronic annotation

Genes annotated directly (3):
- C9H9orf78 (chromosome 9 C9orf78 homolog): enables, IEA
- EFTUD2 (elongation factor Tu GTP binding domain containing 2): enables, IBA; IEA
- PRPF8 (pre-mRNA processing factor 8): enables, IEA

GO term: U5 snRNA binding
Binding to a U5 small nuclear RNA (U5 snRNA).
Identifier: GO:0030623
Parent terms: is a snRNA binding
